Carbonic anhydrase XIV (CA-XIV)
Therapeutic Target Database, successful target

Gene: CA14
Synonyms: UNQ690/PRO1335; Carbonic anhydrase 14; Carbonate dehydratase XIV
Class: Alpha-carbonic anhydrase
EC number: EC 4.2.1.1
Function: Reversible hydration of carbon dioxide.

Drugs by highest clinical status
Approved: TRIENTINE (inhibitor); Sulfamylon (inhibitor)
Phase 3: PARABEN (inhibitor); Curcumin (inhibitor)
Phase 2/3: PHENOL (inhibitor)
Phase 2: Coumate (inhibitor)
Patented: FERULIC ACID (inhibitor)
Terminated: SPERMINE (inhibitor)
Investigative: 4-AMINOPHENOL (inhibitor); 2-amino-2,3-dihydro-1H-indene-5-sulfonamide (inhibitor); 2-acetamido-2,3-dihydro-1H-indene-5-sulfonic acid (inhibitor); 7-phenethoxy-2H-chromen-2-one (inhibitor); ETHOXYCOUMARIN (inhibitor); Prop-2-ynyl 4-sulfamoylbenzoate (inhibitor); 7-(benzyloxy)-2H-chromen-2-one (inhibitor); 4-(Cyanomethylthio)pyridine-3-sulfonamide (inhibitor); N-propynyl amidebenzenesulphonide (inhibitor); 4-(2-Propynylthio)pyridine-3-sulfonamide (inhibitor); RESORCINOL (inhibitor); 4,4'-thiodipyridine-3-sulfonamide (inhibitor); 4-Ethoxy-3-pyridinesulfonamide (inhibitor); 4-(2-Methyl-8-quinolinoxy)-3-pyridinesulfonamide (inhibitor); 4-(Quinolinoxy)-3-pyridinesulfonamide (inhibitor); 8-methoxy-2-oxo-2H-chromene-3-carboxylic acid (inhibitor); 4-Benzythiopyridine-3-sulfonamide (inhibitor); 4-(Allylamino)-3-pyridinesulfonamide (inhibitor); N1-(2-aminoethyl)ethane-1,2-diamine (inhibitor); 2-Amino-indan-5-sulfonic acid (inhibitor); 4-Methylthiopyridine-3-sulfonamide (inhibitor); 2,3-dihydro-1H-indene-5-sulfonamide (inhibitor); 7-butoxy-2H-chromen-2-one (inhibitor); 7-propoxy-2H-chromen-2-one (inhibitor); 4-(Methylhydrazino)-3-pyridinesulfonamide (inhibitor); 4-(5-Methyl-2-pirazolino)-3-pyridinesulfonamide (inhibitor); 7-methoxy-2-oxo-2H-chromene-4-carboxylic acid (inhibitor); Beta-D-Mannose (inhibitor); 4-Hydrazino-3-pyridinesulfonamide (inhibitor); 4-(Carbamolymethylthio)pyridine-3-sulfonamide (inhibitor); 6-methoxy-2-oxo-2H-chromene-3-carboxylic acid (inhibitor); 4-(2-Hydroxy-ethyl)-benzenesulfonamide (inhibitor); Ethyl 7-methoxy-2-oxo-2H-chromene-3-carboxylate (inhibitor); 2-oxo-2H-thiochromene-3-carboxylic acid (inhibitor); 2-oxo-2H-chromene-3-carboxylic acid (inhibitor); 3-Amino-benzenesulfonamide (inhibitor); 2-Amino-benzenesulfonamide (inhibitor); N1-(naphthalen-1-yl)ethane-1,2-diamine (inhibitor); 4-(2-AMINOETHYL)BENZENESULFONAMIDE (inhibitor); 4-(hydroxymethyl)benzenesulfonamide (inhibitor); Hexane-1,6-diamine (inhibitor); Carzenide (inhibitor); 6-methyl-2-oxo-2H-chromene-3-carboxylic acid (inhibitor); 6-(hydroxymethyl)-2H-chromen-2-one (inhibitor); 6-Hydroxy-benzothiazole-2-sulfonic acid amide (inhibitor); HERNIARIN (inhibitor); Decane-1,10-diyl disulfamate (inhibitor); 4-Amino-3-iodo-benzenesulfonamide (inhibitor); Pentane-1,5-diamine (inhibitor); COUMARIN (inhibitor); 4-Amino-3-fluoro-benzenesulfonamide (inhibitor); Octyl sulfamate (inhibitor); Decyl sulfamate (inhibitor); P-Coumaric Acid (inhibitor); Octane-1,8-diyl disulfamate (inhibitor); BENZOLAMIDE (inhibitor); 2,4-Disulfamyltrifluoromethylaniline (inhibitor); 6-(aminomethyl)-2H-chromen-2-one (inhibitor); 4-Hydrazino-benzenesulfonamide (inhibitor); 4-Amino-3-bromo-benzenesulfonamide (inhibitor)
Investigative: Syringic Acid (inhibitor); CL-5343 (inhibitor); 4-Amino-3-chloro-benzenesulfonamide (inhibitor); CATECHIN (inhibitor); GALLICACID (inhibitor); ELLAGIC ACID (inhibitor)
